# DEAD/H-box RNA helicase binding

Organism: Canis lupus familiaris
Source: Gene Ontology annotations
Aspect: molecular function
Evidence codes: IEA electronic annotation

Binding to a DEAD/H-box RNA helicase.

Genes annotated directly (3):
- DROSHA (drosha ribonuclease III): enables, IEA
- ETV3 (ETS variant transcription factor 3): enables, IEA
- SMAD5 (SMAD family member 5): enables, IEA

Identifier: GO:0017151
Parent terms: is a enzyme binding
